Organism: Homo sapiens
Source: Harmonizome dataset HMDB Metabolites of Enzymes
Set type: metabolite
Association: protein-metabolite associations by manual literature curation
Measurement: association by literature curation

Genes (42):
ATP10A, PLSCR4, PEBP4, ATP9A, PLA2G3, ATP8B3, PLA2G6, SELENOI, ATP8A1, PLA2G10, ABHD4, PLD2, PLA2G2E, PISD, CEPT1, ATP10B, PLTP, PEBP1, PLSCR5, ATP8B2, ATP10D, PLA2G12B, PLA2G1B, ATP11B, PLD3,
ATP8B4, ATP11A, PLA2G2F, PLA2G2D, PLD1, NAPEPLD, PLSCR3, ATP8A2, PLSCR2, PLA2G4B, PLD4, PLA2G4A, PLA2G5, PLSCR1, PEMT, ATP8B1, ATP11C

Gene set: PE(15:0/18:0)
Link: http://www.hmdb.ca/metabolites/HMDB08892
